flunarizine
Homo sapiens, DSigDB

Evidence: ChEMBL activity

Targets (2):
- ATAD5 (ATPase family AAA domain containing 5): Potency 23099.9 nM
- EHMT2 (euchromatic histone lysine methyltransferase 2): Potency 21192.3 nM
